Organism: Xenopus laevis
Source: Alliance of Genome Resources disease annotations (part 2 of 2)
Evidence codes: IEA electronic annotation

Associated genes, continued:
- mmp9.2.L: marker via orthology, IEA based on MMP9 (Hsa)
- mmp9.2.S: marker via orthology, IEA based on MMP9 (Hsa)
- mmp9.S: marker via orthology, IEA based on MMP9 (Hsa)
- msh2.L: implicated via orthology, IEA based on MSH2 (Hsa)
- msh3.L: implicated via orthology, IEA based on MSH3 (Hsa)
- msh5.L: implicated via orthology, IEA based on MSH5 (Hsa)
- myd88.L: implicated via orthology, IEA based on MYD88 (Hsa) | marker via orthology, IEA based on MYD88 (Hsa)
- myd88.S: marker via orthology, IEA based on MYD88 (Hsa) | implicated via orthology, IEA based on MYD88 (Hsa)
- ncaph.L: marker via orthology, IEA based on NCAPH (Hsa)
- ncaph.S: marker via orthology, IEA based on NCAPH (Hsa)
- ncoa2.L: implicated via orthology, IEA based on NCOA2 (Hsa)
- ncoa2.S: implicated via orthology, IEA based on NCOA2 (Hsa)
- ndc80.L: marker via orthology, IEA based on NDC80 (Hsa)
- ndc80.S: marker via orthology, IEA based on NDC80 (Hsa)
- nf1.L: marker via orthology, IEA based on NF1 (Hsa)
- nf1.S: marker via orthology, IEA based on NF1 (Hsa)
- nf2.L: marker via orthology, IEA based on NF2 (Hsa)
- nf2.S: marker via orthology, IEA based on NF2 (Hsa)
- nfkb1.L: implicated via orthology, IEA based on NFKB1 (Hsa) | marker via orthology, IEA based on NFKB1 (Hsa)
- nfkb1.S: marker via orthology, IEA based on NFKB1 (Hsa) | implicated via orthology, IEA based on NFKB1 (Hsa)
- nqo1.L: implicated via orthology, IEA based on NQO1 (Hsa)
- nr3c1.L: marker via orthology, IEA based on NR3C1 (Hsa)
- nr3c1.S: marker via orthology, IEA based on NR3C1 (Hsa)
- nrp1.L: implicated via orthology, IEA based on NRP1 (Hsa)
- nsd2.L: implicated via orthology, IEA based on NSD2 (Hsa)
- nsd2.S (nuclear receptor binding SET domain protein 2 S homeolog): implicated via orthology, IEA based on NSD2 (Hsa)
- nuf2.L: marker via orthology, IEA based on NUF2 (Hsa)
- nuf2.S: marker via orthology, IEA based on NUF2 (Hsa)
- paox.L: implicated via orthology, IEA based on PAOX (Hsa)
- pbrm1.L: implicated via orthology, IEA based on PBRM1 (Hsa)
- pdpk1.L: marker via orthology, IEA based on PDPK1 (Hsa)
- pdpk1.S: marker via orthology, IEA based on PDPK1 (Hsa)
- pecam1.L: marker via orthology, IEA based on PECAM1 (Hsa)
- pecam1.S: marker via orthology, IEA based on PECAM1 (Hsa)
- plcg1.L (phospholipase C gamma 1 L homeolog): implicated via orthology, IEA based on PLCG1 (Hsa)
- plcg1.S: implicated via orthology, IEA based on PLCG1 (Hsa)
- pole.L: implicated via orthology, IEA based on POLE (Hsa)
- prdm14.L: implicated via orthology, IEA based on PRDM14 (Hsa) | marker via orthology, IEA based on PRDM14 (Hsa)
- prdm14.S (PR domain 14 S homeolog): implicated via orthology, IEA based on PRDM14 (Hsa) | marker via orthology, IEA based on PRDM14 (Hsa)
- prex2.L: marker via orthology, IEA based on PREX2 (Hsa)
- prex2.S: marker via orthology, IEA based on PREX2 (Hsa)
- prkaa1.L: marker via orthology, IEA based on PRKAA1 (Hsa)
- prkcb.L: implicated via orthology, IEA based on PRKCB (Hsa)
- prkcb.S: implicated via orthology, IEA based on PRKCB (Hsa)
- prnp.L: marker via orthology, IEA based on PRNP (Hsa)
- prnp.S (prion protein S homeolog): marker via orthology, IEA based on PRNP (Hsa)
- pten.L: implicated via orthology, IEA based on PTEN (Hsa)
- pten.S: implicated via orthology, IEA based on PTEN (Hsa)
- ptges.L (prostaglandin E synthase L homeolog): marker via orthology, IEA based on PTGES (Hsa)
- ptges.S (prostaglandin E synthase S homeolog): marker via orthology, IEA based on PTGES (Hsa)
- ptgs2.L: implicated via orthology, IEA based on PTGS2 (Hsa)
- ptgs2.S: implicated via orthology, IEA based on PTGS2 (Hsa)
- ptprb.L: implicated via orthology, IEA based on PTPRB (Hsa) | marker via orthology, IEA based on PTPRB (Hsa)
- ptprb.S: marker via orthology, IEA based on PTPRB (Hsa) | implicated via orthology, IEA based on PTPRB (Hsa)
- rad21.L: implicated via orthology, IEA based on RAD21 (Hsa)
- rad21.S: implicated via orthology, IEA based on RAD21 (Hsa)
- rad52.S (RAD52 homolog, DNA repair protein S homeolog): implicated via orthology, IEA based on RAD52 (Hsa)
- rarb.L: implicated via orthology, IEA based on RARB (Hsa)
- rarb.S: implicated via orthology, IEA based on RARB (Hsa)
- rassf1.L: implicated via orthology, IEA based on RASSF1 (Hsa)
- rassf1.S: implicated via orthology, IEA based on RASSF1 (Hsa)
- rassf5.L: marker via orthology, IEA based on RASSF5 (Hsa)
- rassf5.S (Ras association domain family member 5 S homeolog): marker via orthology, IEA based on RASSF5 (Hsa)
- rela.L: implicated via orthology, IEA based on RELA (Hsa)
- rela.S: implicated via orthology, IEA based on RELA (Hsa)
- rora.L: implicated via orthology, IEA based on RORA (Hsa)
- rora.S: implicated via orthology, IEA based on RORA (Hsa)
- rrm1.L: marker via orthology, IEA based on RRM1 (Hsa)
- rrm1.S: marker via orthology, IEA based on RRM1 (Hsa)
- rrm2.2.L: marker via orthology, IEA based on RRM2 (Hsa)
- rrm2.L: marker via orthology, IEA based on RRM2 (Hsa)
- runx1.L: marker via orthology, IEA based on RUNX1 (Hsa)
- runx1.S: marker via orthology, IEA based on RUNX1 (Hsa)
- runx2.L: implicated via orthology, IEA based on RUNX2 (Hsa)
- runx2.S: implicated via orthology, IEA based on RUNX2 (Hsa)
- runx3.L: implicated via orthology, IEA based on RUNX3 (Hsa)
- runx3.S: implicated via orthology, IEA based on RUNX3 (Hsa)
- rxrg.L: implicated via orthology, IEA based on RXRG (Hsa)
- rxrg.S: implicated via orthology, IEA based on RXRG (Hsa)
- sdha.L: implicated via orthology, IEA based on SDHA (Hsa)
- sdha.S: implicated via orthology, IEA based on SDHA (Hsa)
- sdhc.L: implicated via orthology, IEA based on SDHC (Hsa)
- sdhc.S: implicated via orthology, IEA based on SDHC (Hsa)
- serpinf1.L: marker via orthology, IEA based on SERPINF1 (Hsa)
- sftpb.L: implicated via orthology, IEA based on SFTPB (Hsa)
- sftpb.S: implicated via orthology, IEA based on SFTPB (Hsa)
- sirt1.L (sirtuin 1 L homeolog): marker via orthology, IEA based on SIRT1 (Hsa)
- sirt1.S: marker via orthology, IEA based on SIRT1 (Hsa)
- slc3a2.L: implicated via orthology, IEA based on SLC3A2 (Hsa) | marker via orthology, IEA based on SLC3A2 (Hsa)
- slc3a2.S: implicated via orthology, IEA based on SLC3A2 (Hsa) | marker via orthology, IEA based on SLC3A2 (Hsa)
- slc7a5.L: marker via orthology, IEA based on SLC7A5 (Hsa)
- slc7a5.S: marker via orthology, IEA based on SLC7A5 (Hsa)
- smad3.L (SMAD family member 3 L homeolog): marker via orthology, IEA based on SMAD3 (Hsa)
- smad3.S: marker via orthology, IEA based on SMAD3 (Hsa)
- smarca4.L: implicated via orthology, IEA based on SMARCA4 (Hsa)
- smarca4.S: implicated via orthology, IEA based on SMARCA4 (Hsa)
- socs1.L: marker via orthology, IEA based on SOCS1 (Hsa)
- socs1.S: marker via orthology, IEA based on SOCS1 (Hsa)
- sox4.L: marker via orthology, IEA based on SOX4 (Hsa)
- sox4.S: marker via orthology, IEA based on SOX4 (Hsa)
- spop.L: marker via orthology, IEA based on SPOP (Hsa)
- spop.S: marker via orthology, IEA based on SPOP (Hsa)
- srsf1.L: marker via orthology, IEA based on SRSF1 (Hsa)
- srsf1.S: marker via orthology, IEA based on SRSF1 (Hsa)
- srsf2.L: marker via orthology, IEA based on SRSF2 (Hsa)
- srsf2.S: marker via orthology, IEA based on SRSF2 (Hsa)
- stat3.L: marker via orthology, IEA based on STAT3 (Hsa)
- stat5b.L: marker via orthology, IEA based on STAT5B (Hsa)
- stat5b.S: marker via orthology, IEA based on STAT5B (Hsa)
- stim1.L: marker via orthology, IEA based on STIM1 (Hsa)
- stim1.S: marker via orthology, IEA based on STIM1 (Hsa)
- tab2.L: marker via orthology, IEA based on TAB2 (Hsa)
- tab2.S: marker via orthology, IEA based on TAB2 (Hsa)
- tent5a.L: implicated via orthology, IEA based on TENT5A (Hsa)
- tent5a.S: implicated via orthology, IEA based on TENT5A (Hsa)
- tert.L: implicated via orthology, IEA based on TERT (Hsa)
- tes.L: implicated via orthology, IEA based on TES (Hsa)
- tes.S: implicated via orthology, IEA based on TES (Hsa)
- tet2.L: implicated via orthology, IEA based on TET2 (Hsa)
- tet2.S: implicated via orthology, IEA based on TET2 (Hsa)
- timp3.L (TIMP metallopeptidase inhibitor 3 L homeolog): marker via orthology, IEA based on TIMP3 (Hsa)
- timp3.S: marker via orthology, IEA based on TIMP3 (Hsa)
- tk1.L: marker via orthology, IEA based on TK1 (Hsa)
- tlr9.L: marker via orthology, IEA based on TLR9 (Hsa)
- tnf.L: implicated via orthology, IEA based on TNF (Hsa)
- tnf.S: implicated via orthology, IEA based on TNF (Hsa)
- tnfrsf1a.L: marker via orthology, IEA based on TNFRSF1A (Hsa) | implicated via orthology, IEA based on TNFRSF1A (Hsa)
- tnfrsf1a.S: implicated via orthology, IEA based on TNFRSF1A (Hsa) | marker via orthology, IEA based on TNFRSF1A (Hsa)
- top2a.L: marker via orthology, IEA based on TOP2A (Hsa) | implicated via orthology, IEA based on TOP2A (Hsa)
- tp53.L (tumor protein p53 L homeolog): marker via orthology, IEA based on TP53 (Hsa)
- tp53.S: marker via orthology, IEA based on TP53 (Hsa)
- tp73.L: implicated via orthology, IEA based on TP73 (Hsa)
- tp73.S: implicated via orthology, IEA based on TP73 (Hsa)
- ttr.L: marker via orthology, IEA based on TTR (Hsa)
- ttr.S: marker via orthology, IEA based on TTR (Hsa)
- tymp.L: implicated via orthology, IEA based on TYMP (Hsa)
- ubr5.L: marker via orthology, IEA based on UBR5 (Hsa)
- ubr5.S: marker via orthology, IEA based on UBR5 (Hsa)
- vdr.L: implicated via orthology, IEA based on VDR (Hsa)
- vdr.S: implicated via orthology, IEA based on VDR (Hsa)
- vegfa.L: marker via orthology, IEA based on VEGFA (Hsa)
- vegfa.S: marker via orthology, IEA based on VEGFA (Hsa)
- wrap53.L: implicated via orthology, IEA based on WRAP53 (Hsa)
- xpo1.L (exportin 1 L homeolog): implicated via orthology, IEA based on XPO1 (Hsa)
- xpo1.S: implicated via orthology, IEA based on XPO1 (Hsa)
- xpo5.S: implicated via orthology, IEA based on XPO5 (Hsa)
- xrcc1.L: implicated via orthology, IEA based on XRCC1 (Hsa)
- xrcc1.S: implicated via orthology, IEA based on XRCC1 (Hsa)
- zfhx3.L: marker via orthology, IEA based on ZFHX3 (Hsa)
- zfhx3.S: marker via orthology, IEA based on ZFHX3 (Hsa)

Further genes annotated to more specific terms (128):
- abce1.L (ATP binding cassette subfamily E member 1 L homeolog)
- abce1.S (ATP binding cassette subfamily E member 1 S homeolog)
- akr1a1.L (aldo-keto reductase family 1, member A1 (aldehyde reductase) L homeolog)
- akr1a1.S (aldo-keto reductase family 1, member A1 (aldehyde reductase) S homeolog)
- alx4.L (ALX homeobox 4 L homeolog)
- alx4.S (ALX homeobox 4 S homeolog)
- ampd1.L (adenosine monophosphate deaminase 1 L homeolog)
- ampd1.S (adenosine monophosphate deaminase 1 S homeolog)
- anapc2.L (anaphase promoting complex subunit 2 L homeolog)
- atrx.L (ATRX chromatin remodeler L homeolog)
- atrx.S (ATRX chromatin remodeler S homeolog)
- axin2l.L (axin 2 like L homeolog)
- axin2l.S (axin 2 like S homeolog)
- bhlhe41.L (basic helix-loop-helix family member e41 L homeolog)
- bhlhe41.S (basic helix-loop-helix family member e41 S homeolog)
- bsg.L (basigin (Ok blood group) L homeolog)
- bsg.S (basigin (Ok blood group) S homeolog)
- btk.L (Bruton tyrosine kinase L homeolog)
- cbx5.L (chromobox 5 L homeolog)
- cbx5.S (chromobox 5 S homeolog)
- cbx7.L (chromobox 7 L homeolog)
- cbx7.S (chromobox 7 S homeolog)
- cd44.L (CD44 molecule (IN blood group) L homeolog)
- cd44.S (CD44 molecule (IN blood group) S homeolog)
- cdc73.L (cell division cycle 73 L homeolog)
- cdc73.S (cell division cycle 73 S homeolog)
- chd4.L (chromodomain helicase DNA binding protein 4 L homeolog)
- chd4.S (chromodomain helicase DNA binding protein 4 S homeolog)
- col10a1.L (collagen, type X, alpha 1 L homeolog)
- col10a1.S (collagen, type X, alpha 1 S homeolog)
- col6a5.L (collagen type VI alpha 5 chain L homeolog)
- col6a5.S (collagen type VI alpha 5 chain S homeolog)
- ctnnb1.L (catenin beta 1 L homeolog)
- ctnnb1.S (catenin beta 1 S homeolog)
- cyp1b1.L (cytochrome P450 family 1 subfamily B member 1 L homeolog)
- cyp1b1.S (cytochrome P450 family 1 subfamily B member 1 S homeolog)
- daxx.L (death-associated protein 6 L homeolog)
- dpt.L (dermatopontin L homeolog)
- dpt.S (dermatopontin S homeolog)
- dusp6.L (dual specificity phosphatase 6 L homeolog)
- dusp6.S (dual specificity phosphatase 6 S homeolog)
- eef2k.L (eukaryotic elongation factor 2 kinase L homeolog)
- eef2k.S (eukaryotic elongation factor 2 kinase S homeolog)
- ehmt2.L (euchromatic histone-lysine N-methyltransferase 2 L homeolog)
- emsy.L (EMSY, BRCA2-interacting transcriptional repressor L homeolog)
- emsy.S (EMSY, BRCA2-interacting transcriptional repressor S homeolog)
- emx2.L (empty spiracles homeobox 2 L homeolog)
- emx2.S (empty spiracles homeobox 2 S homeolog)
- erbb2.L (erb-b2 receptor tyrosine kinase 2 L homeolog)
- erbb2.S (erb-b2 receptor tyrosine kinase 2 S homeolog)
- erbb4.L (erb-b2 receptor tyrosine kinase 4 L homeolog)
- erbb4.S (erb-b2 receptor tyrosine kinase 4 S homeolog)
- ergic3.L (ERGIC and golgi 3 L homeolog)
- ergic3.S (ERGIC and golgi 3 S homeolog)
- esco2.L (establishment of sister chromatid cohesion N-acetyltransferase 2 L homeolog)
- esco2.S (establishment of sister chromatid cohesion N-acetyltransferase 2 S homeolog)
- fas.S (Fas cell surface death receptor S homeolog)
- fes.L (FES proto-oncogene, tyrosine kinase L homeolog)
- fes.S (FES proto-oncogene, tyrosine kinase S homeolog)
- fubp1.L (far upstream element binding protein 1 L homeolog)
- fubp1.S (far upstream element binding protein 1 S homeolog)
- fut2.L (fucosyltransferase 2 (H blood group) L homeolog)
- fut2.S (fucosyltransferase 2 (H blood group) S homeolog)
- fut8.L (fucosyltransferase 8 (alpha (1,6) fucosyltransferase) L homeolog)
- fut8.S (fucosyltransferase 8 (alpha (1,6) fucosyltransferase) S homeolog)
- gpx3.L (glutathione peroxidase 3 L homeolog)
- gpx3.S (glutathione peroxidase 3 S homeolog)
- gsdme.L (gasdermin E L homeolog)
- hoxb7.L (homeobox B7 L homeolog)
- hoxb7.S (homeobox B7 S homeolog)
- hsp90b1.L (heat shock protein 90kDa beta family member 1 L homeolog)
- hsp90b1.S (heat shock protein 90kDa beta family member 1 S homeolog)
- idh1.L (isocitrate dehydrogenase 1 (NADP+) L homeolog)
- idh1.S (isocitrate dehydrogenase 1 (NADP+) S homeolog)
- ikzf1.L (IKAROS family zinc finger 1 L homeolog)
- ikzf1.S (IKAROS family zinc finger 1 S homeolog)
- il1r2.L (interleukin 1 receptor type 2 L homeolog)
- itgad.L (integrin subunit alpha D L homeolog)
- jun.L (jun proto-oncogene L homeolog)
- jun.S (jun proto-oncogene S homeolog)
- krasl.L (KRAS proto-oncogene, GTPase like L homeolog)
- krasl.S (KRAS proto-oncogene, GTPase like S homeolog)
- map2k1.L (mitogen-activated protein kinase kinase 1 L homeolog)
- map2k1.S (mitogen-activated protein kinase kinase 1 S homeolog)
- map4k4.L (mitogen-activated protein kinase kinase kinase kinase 4 L homeolog)
- map4k4.S (mitogen-activated protein kinase kinase kinase kinase 4 S homeolog)
- muc4.L (mucin 4, cell surface associated L homeolog)
- muc4.S (mucin 4, cell surface associated S homeolog)
- myc.L (MYC proto-oncogene, bHLH transcription factor L homeolog)
- myc.S (MYC proto-oncogene, bHLH transcription factor S homeolog)
- nell2.L (neural EGFL like 2 L homeolog)
- nell2.S (neural EGFL like 2 S homeolog)
- pdcd1.L (programmed cell death 1 L homeolog)
- pdcd1.S (programmed cell death 1 S homeolog)
- pik3r1.L (phosphoinositide-3-kinase regulatory subunit 1 L homeolog)
- pik3r1.S (phosphoinositide-3-kinase regulatory subunit 1 S homeolog)
- plod2.L (procollagen-lysine, 2-oxoglutarate 5-dioxygenase 2 L homeolog)
- plod2.S (procollagen-lysine, 2-oxoglutarate 5-dioxygenase 2 S homeolog)
- pou6f1.L (POU class 6 homeobox 1 L homeolog)
- prdm1.L (PR domain 1 L homeolog)
- prdm1.S (PR domain 1 S homeolog)
- ptch1.L (patched 1 L homeolog)
- ptch1.S (patched 1 S homeolog)
- ptger2.L (prostaglandin E receptor 2 L homeolog)
- ptger2.S (prostaglandin E receptor 2 S homeolog)
- ptk2.L (protein tyrosine kinase 2 L homeolog)
- ptk2.S (protein tyrosine kinase 2 S homeolog)
- ptpn13.L (protein tyrosine phosphatase non-receptor type 13 L homeolog)
- sdc1.L (syndecan 1 L homeolog)
- sdc1.S (syndecan 1 S homeolog)
- serpina3.L (serpin peptidase inhibitor, clade A (alpha-1 antiproteinase, antitrypsin), member 3 L homeolog)
- setd2.L (SET domain containing 2 L homeolog)
- setd2.S (SET domain containing 2 S homeolog)
- slc1a5.L (solute carrier family 1 member 5 L homeolog)
- slc1a5.S (solute carrier family 1 member 5 S homeolog)
- snrpb.L (small nuclear ribonucleoprotein polypeptides B and B1 L homeolog)
- snrpb.S (small nuclear ribonucleoprotein polypeptides B and B1 S homeolog)
- snrpe.L (small nuclear ribonucleoprotein polypeptide E L homeolog)
- snrpe.S (small nuclear ribonucleoprotein polypeptide E S homeolog)
- src.L (SRC proto-oncogene, non-receptor tyrosine kinase L homeolog)
- src.S (SRC proto-oncogene, non-receptor tyrosine kinase S homeolog)
- sult1a1.S (sulfotransferase family 1A member 1 S homeolog)
- tns1.L (tensin 1 L homeolog)
- tns1.S (tensin 1 S homeolog)
- traf4.L (TNF receptor associated factor 4 L homeolog)
- traf4.S (TNF receptor associated factor 4 S homeolog)
- xpc.L (xeroderma pigmentosum, complementation group C L homeolog)
- zpbp2.L (zona pellucida binding protein 2 L homeolog)

Disease: lung non-small cell carcinoma
A lung carcinoma that is characterized as any type of epithelial lung cancer other than small cell lung carcinoma.
Identifier: DOID:3908
Synonyms: non-small cell lung cancer; nonsmall cell lung cancer; non-small-cell lung carcinomas; NSCLC
Parent terms: is a bronchus carcinoma; is a lung carcinoma
Child terms with annotated genes: lung non-squamous non-small cell carcinoma (1); lung squamous cell carcinoma (85); lung adenocarcinoma (221); lung large cell carcinoma (5)
